PMC6592166-thnov09p4141s4.xlsx-LC033 Up 151 sigGenes log2TE-geneSymbol
Homo sapiens, Enrichr library Rummagene signatures

Study: PMC6592166
Set type: gene sets mined from supplementary tables of open-access papers
Resource: https://rummagene.com/

Labelled up (154):
AASDH, ABHD13, ACKR2, ADPRM, ALDH3A1, APH1A, ARFRP1, ASAP2, ASCC2, BIN1, C1QTNF6, CBX4, CCAR1, CCNL1, CD2AP, CELF1, CEP120, CEP68, CES4A, CHCHD7, CHMP6, CLASRP, CLCN7, CLIP1, CLN6,
CLN8, COG2, COG5, COMMD10, CRP, CRYAB, CTC1, CYTH1, DGCR2, DHX57, DNAAF5, DNAJB2, DPF3, DPM2, DPP9, EBNA1BP2, EIF2D, ENAH, ERLIN1, FBXL18, FNBP1, FOSB, FOSL2, FPGS, GAK,
GLA, GNA11, GNAI1, GUK1, HIKESHI, HMOX2, HNRNPC, HNRNPCL1, HNRNPCL2, HNRNPCL4, HPS6, HS1BP3, HTATSF1, IFNAR2, IFNGR2, IFRD1, IGF2, INO80E, JUND, KANK3, KLF4, LAMTOR4, LCAT, MED28, MID1IP1,
MLXIPL, MRPL10, MRPL2, MRPS21, MRPS33, MT1X, MT2A, MYO15B, NCAPG, NDUFAF7, NFATC1, NFIC, NOMO1, NOMO2, NOMO3, NOP16, NOTCH4, OGG1, OLFM1, PABPN1, PCSK5, PLXNA1, PNPLA3, PPP4C, PRAG1,
PRDX5, PRUNE1, PTMS, PXMP4, RAPGEF5, RBM17, RBM33, RBM41, RHBG, RNF115, RPP30, RRP7A, RRP7BP, RUVBL1, SART1, SEL1L, SH3BP2, SIN3B, SLC16A3, SLC1A4, SLC9D1, SMIM26, SNRPD1, SORT1, STRADA,
STRAP, SYDE2, SYS1, SYT12, TBC1D7, TBCCD1, TBCE, TESC, TFE3, TJAP1, TMEM82, TNPO2, TOP2A, TP53I13, TRNT1, TSLIG3C, TSPYL2, TXNDC12, TYSND1, UBAC2, USP31, VEGFA, VPS26B, WDR5, WWC1,
ZFAND3, ZNF512B, ZNF623, ZNF7
